APBA2
Homo sapiens, miEAA, NPInter mature

microRNAs (12):
- hsa-miR-198
- hsa-miR-4270
- hsa-miR-132-3p
- hsa-miR-19b-1-5p
- hsa-miR-890
- hsa-miR-329-3p
- hsa-miR-1253
- hsa-miR-615-3p
- hsa-miR-362-3p
- hsa-miR-1321
- hsa-miR-941
- hsa-miR-455-3p
